# HRNR

Organism: Homo sapiens
Source: miEAA, miRTarBase mature

microRNAs (43):
hsa-miR-663a, hsa-miR-8083, hsa-miR-4494, hsa-miR-6753-5p, hsa-miR-302f, hsa-miR-6849-3p, hsa-miR-219b-3p, hsa-miR-4722-5p, hsa-miR-499b-5p, hsa-miR-6893-5p, hsa-miR-766-3p, hsa-miR-5193, hsa-miR-4649-3p, hsa-miR-6775-5p, hsa-miR-6837-5p, hsa-miR-6819-3p, hsa-miR-6512-3p, hsa-miR-1247-3p, hsa-miR-6787-5p, hsa-miR-4650-5p, hsa-miR-4691-5p, hsa-miR-1972, hsa-miR-25-5p, hsa-miR-483-3p, hsa-miR-744-5p,
hsa-miR-4768-3p, hsa-miR-660-3p, hsa-miR-5090, hsa-miR-6720-5p, hsa-miR-8069, hsa-miR-6808-5p, hsa-miR-4742-3p, hsa-miR-1908-5p, hsa-miR-3141, hsa-miR-4733-3p, hsa-miR-940, hsa-miR-4685-5p, hsa-miR-6792-3p, hsa-miR-6877-3p, hsa-miR-4711-5p, hsa-miR-941, hsa-miR-1827, hsa-miR-1825
